Set: Lingual-Facial-Buccal Dyskinesia
Species: Homo sapiens
Database: Enrichr library DisGeNET
Set type: genes associated with a disease
Resource: https://www.disgenet.org

Genes (15):
PANK2, FTL, PRRT2, VPS13A, OPRM1, DRD2, CP, PDE10A, HTR2A, ATXN7, PDYN, HTR2C, PPP1R1B, CHMP2B, SLC18A2
